Organism: Homo sapiens
Source: KEA3, KinomeScan library
Content: kinases bound by a drug in KINOMEscan assays

Kinases bound (18):
CSF1R DDR1 EIF2AK2 FGFR1 FGFR2 FGFR3 FGFR4 FLT4 LCK MAPK7 PGFRB PIK3CA RET STK24 STK25 TIE1 VGFR1 VGFR2

Set: PD173074
